Phenotype: chemical compound accumulation: increased (tyrosine)
Species: Saccharomyces cerevisiae S288C
Database: Saccharomyces Genome Database phenotype annotations
Parent terms: is a chemical compound accumulation: increased

Genes whose perturbation gives this phenotype (182):
- ACO2: null, systematic mutation set PMID:27693354
- ADK1: null, systematic mutation set PMID:27693354
- AFT1: null, systematic mutation set PMID:27693354
- AIM22: null, systematic mutation set PMID:27693354
- AIM39 (Aim39p): null, systematic mutation set PMID:27693354
- ALG12: null, systematic mutation set PMID:27693354
- APL6: null, systematic mutation set PMID:27693354
- ARG7: null, systematic mutation set PMID:27693354
- ARO3: null, classical genetics, SD with L-met, L-his, ura, and L-leu | tyrosine (0.026mM), significant accumulation of tyrosine in cells fed with tyrosine; also results in amyloid-like assemb PMID:41631352
- ARO4: activation, classical genetics, accumulates 1.5 - 3 times more tyrosine than wt PMID:1723662
- ARP8: null, systematic mutation set PMID:27693354
- ASF1: null, systematic mutation set PMID:27693354
- ATP25: null, systematic mutation set PMID:27693354
- BNA2: overexpression, classical genetics, ~4-fold increase in tyrosine, a metabolite of the shikimate and aromatic amino acid biosynthesis pat PMID:32493904
- BNA4: null, systematic mutation set PMID:27693354
- BNA5: null, systematic mutation set PMID:27693354
- BRE5: null, systematic mutation set PMID:27693354
- BUD23 (18S rRNA (guanine1575-N7)-methyltransferase): null, systematic mutation set PMID:27693354
- BUD27 (prefoldin-like protein): null, systematic mutation set PMID:27693354
- CEM1: null, systematic mutation set PMID:27693354
- COA4: null, systematic mutation set PMID:27693354
- CSE2 (Cse2p): null, systematic mutation set PMID:27693354
- CSR2 (Csr2p): null, systematic mutation set PMID:27693354
- CTF4: null, systematic mutation set PMID:27693354
- CTR9: null, systematic mutation set PMID:27693354
- DBP7 (putative ATP-dependent RNA helicase): null, systematic mutation set PMID:27693354
- DEG1: null, systematic mutation set PMID:27693354
- DFG5: null, systematic mutation set PMID:27693354
- DHH1: null, systematic mutation set PMID:27693354
- DIA2: null, systematic mutation set PMID:27693354
- EAP1: null, systematic mutation set PMID:27693354
- ECM31: null, systematic mutation set PMID:27693354
- EFG1: null, systematic mutation set PMID:27693354
- ERG2: null, systematic mutation set PMID:27693354
- FDO1 (Fdo1p): null, systematic mutation set PMID:27693354
- FES1: null, systematic mutation set PMID:27693354
- FLX1: null, systematic mutation set PMID:27693354
- FSF1: null, systematic mutation set PMID:27693354
- FYV10: null, systematic mutation set PMID:27693354
- FYV6: null, systematic mutation set PMID:27693354
- GCV3: null, systematic mutation set PMID:27693354
- HFA1: null, systematic mutation set PMID:27693354
- HHY1: null, systematic mutation set PMID:27693354
- HOS1 (histone deacetylase): null, systematic mutation set PMID:27693354
- HTB2: null, systematic mutation set PMID:27693354
- HTD2: null, systematic mutation set PMID:27693354
- HUR1: null, systematic mutation set PMID:27693354
- IES6: null, systematic mutation set PMID:27693354
- IMH1: null, systematic mutation set PMID:27693354
- IMP2: null, systematic mutation set PMID:27693354
- IPK1: null, systematic mutation set PMID:27693354
- JNM1: null, systematic mutation set PMID:27693354
- KTR4: null, systematic mutation set PMID:27693354
- LAT1: null, systematic mutation set PMID:27693354
- LEU3: null, systematic mutation set PMID:27693354
- LEU4: null, systematic mutation set PMID:27693354
- LFT1: null, systematic mutation set PMID:27693354
- LIP2: null, systematic mutation set PMID:27693354
- LOC1: null, systematic mutation set PMID:27693354
- LPD1: null, systematic mutation set PMID:27693354
- LTV1: null, systematic mutation set PMID:27693354
- LYS14: null, systematic mutation set PMID:27693354
- LYS20 (homocitrate synthase LYS20): null, systematic mutation set PMID:27693354
- MAC1: null, systematic mutation set PMID:27693354
- MAP1: null, systematic mutation set PMID:27693354
- MCH1: null, systematic mutation set PMID:27693354
- MDM10: null, systematic mutation set PMID:27693354
- MDM12: null, systematic mutation set PMID:27693354
- MDM34: null, systematic mutation set PMID:27693354
- MGM101: null, systematic mutation set PMID:27693354
- MHR1: null, systematic mutation set PMID:27693354
- MMR1: null, systematic mutation set PMID:27693354
- MOT2: null, systematic mutation set PMID:27693354
- MPC2: null, systematic mutation set PMID:27693354
- MRC1: null, systematic mutation set PMID:27693354
- MRPL15: null, systematic mutation set PMID:27693354
- MRPL25: null, systematic mutation set PMID:27693354
- MRPL27: null, systematic mutation set PMID:27693354
- MRPL36: null, systematic mutation set PMID:27693354
- MRPL51: null, systematic mutation set PMID:27693354
- MRPL7: null, systematic mutation set PMID:27693354
- MRPL9: null, systematic mutation set PMID:27693354
- MRPS5: null, systematic mutation set PMID:27693354
- MRPS8: null, systematic mutation set PMID:27693354
- MRX14: null, systematic mutation set PMID:27693354
- MSS1: null, systematic mutation set PMID:27693354
- MTG1: null, systematic mutation set PMID:27693354
- NAT3: null, systematic mutation set PMID:27693354
- NDE1 (NADH-ubiquinone reductase (H(+)-translocating) NDE1): null, systematic mutation set PMID:27693354
- NPR3: null, systematic mutation set PMID:27693354
- NUM1: null, systematic mutation set PMID:27693354
- OAC1: null, systematic mutation set PMID:27693354
- OCA1: null, systematic mutation set PMID:27693354
- OST6 (dolichyl-diphosphooligosaccharide--protein glycotransferase): null, systematic mutation set PMID:27693354
- PBS2: null, systematic mutation set PMID:27693354
- PDA1: null, systematic mutation set PMID:27693354
- PDB1: null, systematic mutation set PMID:27693354
- PEP7: null, systematic mutation set PMID:27693354
- PFK1: null, systematic mutation set PMID:27693354
- PHO2 (Pho2p): null, systematic mutation set PMID:27693354
- PHO85: null, systematic mutation set PMID:27693354
- PML39: null, systematic mutation set PMID:27693354
- PMR1: null, systematic mutation set PMID:27693354
- PRO1: null, systematic mutation set PMID:27693354
- PRS3: null, systematic mutation set PMID:27693354
- PRX1: null, systematic mutation set PMID:27693354
- PTC1 (type 2C protein phosphatase PTC1): null, systematic mutation set PMID:27693354
- RAD51 (recombinase RAD51): null, systematic mutation set PMID:27693354
- RAI1: null, systematic mutation set PMID:27693354
- RCH1: null, systematic mutation set PMID:27693354
- REF2: null, systematic mutation set PMID:27693354
- REG1 (protein phosphatase regulator REG1): null, systematic mutation set PMID:27693354
- RLF2: null, systematic mutation set PMID:27693354
- RNR1: null, systematic mutation set PMID:27693354
- RNR4: null, systematic mutation set PMID:27693354
- ROT2: null, systematic mutation set PMID:27693354
- RPL39 (60S ribosomal protein eL39 RPL39): null, systematic mutation set PMID:27693354
- RPP1A: null, systematic mutation set PMID:27693354
- RPS16A: null, systematic mutation set PMID:27693354
- RPS25B: null, systematic mutation set PMID:27693354
- RPS6B: null, systematic mutation set PMID:27693354
- RRG1: null, systematic mutation set PMID:27693354
- RRG7: null, systematic mutation set PMID:27693354
- RSC1 (RSC subunit protein RSC1): null, systematic mutation set PMID:27693354
- RSM19: null, systematic mutation set PMID:27693354
- RTG2: null, systematic mutation set PMID:27693354
- RTT103: null, systematic mutation set PMID:27693354
- RTT106: null, systematic mutation set PMID:27693354
- SAC1: null, systematic mutation set PMID:27693354
- SAM37: null, systematic mutation set PMID:27693354
- SAS3: null, systematic mutation set PMID:27693354
- SGF73 (deubiquitination module subunit SGF73): null, systematic mutation set PMID:27693354
- SIC1: null, systematic mutation set PMID:27693354
- SIT4: null, systematic mutation set PMID:27693354
- SKP2: null, systematic mutation set PMID:27693354
- SLM5: null, systematic mutation set PMID:27693354
- SLX1: null, systematic mutation set PMID:27693354
- SML1: null, systematic mutation set PMID:27693354
- SNF2 (SWI/SNF catalytic subunit SNF2): null, systematic mutation set PMID:27693354
- SPT10: null, systematic mutation set PMID:27693354
- SPT21 (Spt21p): null, systematic mutation set PMID:27693354
- SPT3: null, systematic mutation set PMID:27693354
- SPT4: null, systematic mutation set PMID:27693354
- SPT8 (SAGA complex subunit SPT8): null, systematic mutation set PMID:27693354
- SSB2: null, systematic mutation set PMID:27693354
- SSN2: null, systematic mutation set PMID:27693354
- SSN8: null, systematic mutation set PMID:27693354
- SSU1: null, systematic mutation set PMID:27693354
- STE23: null, systematic mutation set PMID:27693354
- SUM1: null, systematic mutation set PMID:27693354
- SWA2: null, systematic mutation set PMID:27693354
- SWD3 (Swd3p): null, systematic mutation set PMID:27693354
- SYF2: null, systematic mutation set PMID:27693354
- TCO89: null, systematic mutation set PMID:27693354
- TOP3: null, systematic mutation set PMID:27693354
- TPN1: null, systematic mutation set PMID:27693354
- TPS1: null, systematic mutation set PMID:27693354
- TRM7 (tRNA methyltransferase TRM7): null, systematic mutation set PMID:27693354
- UBP3: null, systematic mutation set PMID:27693354
- UBP8: null, systematic mutation set PMID:27693354
- UGO1: null, systematic mutation set PMID:27693354
- VIP1: null, systematic mutation set PMID:27693354
- XRN1: null, systematic mutation set PMID:27693354
- YAP1801: null, systematic mutation set PMID:27693354
- YBR174C: null, systematic mutation set PMID:27693354
- YBR197C: null, systematic mutation set PMID:27693354
- YBR225W: null, systematic mutation set PMID:27693354
- YDR124W: null, systematic mutation set PMID:27693354
- YDR290W: null, systematic mutation set PMID:27693354
- YGL041C-B: null, systematic mutation set PMID:27693354
- YGL218W: null, systematic mutation set PMID:27693354
- YHR175W-A: null, systematic mutation set PMID:27693354
- YJL027C: null, systematic mutation set PMID:27693354
- YJR114W: null, systematic mutation set PMID:27693354
- YKL169C: null, systematic mutation set PMID:27693354
- YLR232W: null, systematic mutation set PMID:27693354
- YLR358C: null, systematic mutation set PMID:27693354
- YML012C-A: null, systematic mutation set PMID:27693354
- YOR199W: null, systematic mutation set PMID:27693354
- YOR200W: null, systematic mutation set PMID:27693354
- YOR345C: null, systematic mutation set PMID:27693354
- ZAP1: null, systematic mutation set PMID:27693354
